Gene set: urinary system cancer
Species: Homo sapiens
Database: Harmonizome dataset GWASdb SNP-Disease Associations
Description: An organ system cancer that is located_in the kidneys, ureteres, bladder or urethra. (Human Disease Ontology, DOID_3996)
Link: http://jjwanglab.org/gwasdb/gwasdb2/gwasdb2/go_trait/DOID:3996
Set type: disease
Association: gene-disease associations by manual GWAS curation
Measurement: genetic association by data aggregation from genome-wide association and other genetic association studies

Genes (119):
TACC3 DLG2 TCN2 PSCA CLPTM1L SLC14A1 NHS EPAS1 MYNN ITPR2 ZEB2 SCARB1 LSP1 PCSK9 UGT1A10 CDKAL1 PDZD2 PAG1 MEOX2 MCF2L DDX1 CEP85L ENPEP USP10 APBA2
TMEM44 KAT2B CCDC3 LINC00189 DCC COL13A1 ABCC1 LRRC31 FARP1 CACNA1C OGFRL1 FRMD8 ABLIM1 ASCC2 PCSK6 IQSEC3 MAN1B1 SHROOM3 LOC146513 MIR99AHG SNAP47 CNTN4 LOC100507462 ZMYND15 TTYH1
LOC100507195 BIN2 RGS6 BTNL2 CELA1 ALKBH6 DOCK1 FUT2 KIRREL3 CLIP3 SRGAP1 NIBAN1 ST8SIA6 SORBS2 PTPRO PAQR5 GPA33 ADARB2 AIFM2 SP100 KCNJ6 ROR1 GTSF1 RNF168 FAM13A
DPH6 EML2 FOXP1 MRPL23 ARHGEF10 PPA2 GRM5 PRKN GNAI1 NUDT3 PITPNM3 DOCK5 CDH23 DGKI TMEM222 CEP128 GSG1 DAB1 PKHD1 GABRB1 CACNA1A AADACL3 ARID1A INSC GALNT18
LOXHD1 MARCHF1 MTHFR SLIT3 MROH2A RAI1 MTUS1 ADGRB3 SASH1 ONECUT2 GPR17 CACNB4 LARGE1 CASC15 AXIN2 ZC3HC1 DNAH12 IZUMO1 TMEM132D
